Organism: Homo sapiens
Source: Probes & Drugs

Targets (7):
- ADRA2C (adrenoceptor alpha 2C): biochemical pActivity 6.22
- GABRA1 (gamma-aminobutyric acid type A receptor subunit alpha1): biochemical pActivity 5.94
- HTR2A (5-hydroxytryptamine receptor 2A): biochemical pActivity 6.6
- HTR2B (5-hydroxytryptamine receptor 2B): biochemical pActivity 5.87
- HTR2C (5-hydroxytryptamine receptor 2C): biochemical pActivity 5.78
- SIGMAR1 (sigma receptor chaperone 1): biochemical pActivity 6.33
- TMEM97 (transmembrane protein 97): biochemical pActivity 5.72

Compound: PF-04875474
